Organism: Caenorhabditis elegans
Source: Gene Ontology annotations
Aspect: biological process
Evidence codes: IEA electronic annotation; IGI genetic interaction; IMP mutant phenotype

Genes annotated directly (9):
- che-1 (C2H2-type domain-containing protein;Transcription factor che-1): involved in, IMP PMID:23664973
- dyf-3 (Clusterin-associated protein 1 homolog): involved in, IMP PMID:23664973
- gcy-14 (Receptor-type guanylate cyclase gcy-14): involved in, IMP (occurs in ASEL) PMID:23664973
- ncs-1 (Neuronal calcium sensor 1): involved in, IMP PMID:23664973
- pde-1 (Phosphodiesterase;putative 3',5'-cyclic phosphodiesterase pde-1): involved in, IGI with pde-2, pde-5, pde-3 PMID:23664973
- pde-2 (putative 3',5'-cyclic phosphodiesterase pde-2): involved in, IGI with pde-1, pde-5, pde-3 PMID:23664973; IEA
- pde-3 (Phosphodiesterase;putative 3',5'-cyclic phosphodiesterase pde-3): involved in, IGI with pde-1, pde-2, pde-5 PMID:23664973
- pde-5 (putative 3',5'-cyclic phosphodiesterase pde-5): involved in, IGI with pde-1, pde-2, pde-3 PMID:23664973; IEA
- tax-6 (Serine/threonine-protein phosphatase 2B catalytic subunit): involved in, IMP PMID:23664973

GO term: response to alkaline pH
Any process that results in a change in state or activity of a cell or an organism (in terms of movement, secretion, enzyme production, gene expression, etc.) as a result of a pH stimulus with pH > 7. pH is a measure of the acidity or basicity of an aqueous solution.
Identifier: GO:0010446
Synonyms: response to basic pH
Parent terms: is a response to pH
